Drugs and their targets in the Therapeutic Target Database (DSigDB)
Organism: Homo sapiens

CHEMBL464178: inhibitor of TACR1
Ezlopitant: antagonist of TACR1; drug s of TACR1
CHEMBL438389: inhibitor of TACR1
CHEMBL448998: inhibitor of TACR1
CHEMBL589082: inhibitor of TACR1
CHEMBL261390: inhibitor of TACR1
CHEMBL271619: inhibitor of TACR1
CHEMBL27003: inhibitor of TACR1
CHEMBL319118: antagonist of TACR1
Vestipitant: antagonist of TACR1; drug s of TACR1
Substance P: inhibitor of TACR1
UNII-3U471ZVC5K: antagonist of TACR1; drug s of TACR1
CHEMBL590275: inhibitor of TACR1
L015346: antagonist of TACR2; drug s of TACR2
AGN-PC-0KNPDR: antagonist of TACR2; drug s of TACR2
Saredutant: antagonist of TACR2; drug s of TACR2
CHEMBL181004: inhibitor of TACR2
WAY-207024: inhibitor of TACR2, HRH2, GNRHR
DNK333: antagonist of TACR2, TACR1; multitarget of TACR2, TACR1; drug s of TACR2, TACR1
CS-003: antagonist of TACR2, TACR3, TACR1; multitarget of TACR2, TACR3, TACR1; drug s of TACR2, TACR3, TACR1
beta-Neurokinin: inhibitor of TACR3
CHEMBL47146: inhibitor of TACR3
N-phenethyl-2-phenylquinoline-4-carboxamide: inhibitor of TACR3
CHEMBL218717: inhibitor of TACR3
CHEMBL274763: inhibitor of TACR3
Talnetant [INN]: antagonist of TACR3; drug s of TACR3
CHEMBL45340: inhibitor of TACR3
Osanetant: antagonist of TACR3; drug s of TACR3
Senktide: agonist of TACR3
SB 222200: antagonist of TACR3; inhibitor of TACR3; drug s of TACR3
RIDOGREL: drug s of TBXA2R
5-trans U-44069: inhibitor of TBXA2R
BM-573: inhibitor of TBXA2R
DALTROBAN: inhibitor of TBXA2R
Ifetroban sodium: antagonist of TBXA2R; drug s of TBXA2R
Terbogrel: antagonist of TBXA2R; drug s of TBXA2R
SERATRODAST: antagonist of TBXA2R; drug s of TBXA2R
CHEMBL280107: inhibitor of TBXA2R
SQ29548: inhibitor of TBXA2R
Ramatroban: antagonist of TBXA2R; drug s of TBXA2R
